Organism: Homo sapiens
Source: Gene Ontology annotations
Aspect: molecular function
Evidence codes: NAS non-traceable author statement; TAS traceable author statement

Genes annotated directly (3):
- SLC17A5 (solute carrier family 17 member 5): enables, TAS PMID:10581036
- SLC2A10 (solute carrier family 2 member 10): enables, NAS PMID:11247674
- SLC2A9 (solute carrier family 2 member 9): enables, NAS PMID:10860667

Further genes annotated to more specific terms (4):
- SLC45A4 (solute carrier family 45 member 4)
- SLC45A3 (solute carrier family 45 member 3)
- SLC45A2 (solute carrier family 45 member 2)
- SLC45A1 (solute carrier family 45 member 1)

GO term: carbohydrate:proton symporter activity
Enables the transfer of a solute or solutes from one side of a membrane to the other according to the reaction: carbohydrate(out) + H+(out) = carbohydrate(in) + H+(in).
Identifier: GO:0005351
Synonyms: proton:sugar symporter activity; sugar:hydrogen symporter activity
Parent terms: is a carbohydrate:monoatomic cation symporter activity; is a solute:proton symporter activity
Child terms with annotated genes: sucrose:proton symporter activity (4); hexose:proton symporter activity (2)
